Organism: Saccharomyces cerevisiae S288C
Source: Gene Ontology annotations
Aspect: cellular component
Evidence codes: IBA biological aspect of ancestor; IEA electronic annotation

Genes annotated directly (3):
- SPC97 (gamma-tubulin-complex subunit SPC97): part of, IBA; IEA
- SPC98 (Spc98p): part of, IBA; IEA
- TUB4: part of, IEA

GO term: gamma-tubulin complex
A multiprotein complex composed of gamma-tubulin and other non-tubulin proteins. Gamma-tubulin complexes are localized to microtubule organizing centers, and play an important role in the nucleation of microtubules. The number and complexity of non-tubulin proteins associated with these complexes varies between species.
Identifier: GO:0000930
Parent terms: is a protein-containing complex; part of microtubule organizing center
Child terms with annotated genes: gamma-tubulin ring complex (1); gamma-tubulin small complex (3)
